Organism: Homo sapiens
Source: Gene Ontology annotations
Aspect: molecular function
Evidence codes: IDA direct assay

Genes annotated directly (1):
- SLC50A1 (solute carrier family 50 member 1): enables, IDA PMID:21107422

Further genes annotated to more specific terms (2):
SLC5A1, SLC5A2

GO term: glucoside transmembrane transporter activity
Enables the transfer of glucosides from one side of a membrane to the other. Glucosides are glycosides in which the sugar group is a glucose residue.
Identifier: GO:0042947
Parent terms: is a carbohydrate derivative transmembrane transporter activity
Child terms with annotated genes: alpha-glucoside transmembrane transporter activity (2)
